Organism: Homo sapiens
Source: Harmonizome dataset dbGAP Gene-Trait Associations
Set type: trait
Association: gene-trait associations curated from genetic association studies
Measurement: genetic association by data aggregation from genome-wide association and other genetic association studies

Genes (15):
NFIA, SCN10A, TBX5, SIPA1L1, VTI1A, GOSR2, SETBP1, HEATR5B, TKT, CRIM1, LRIG1, KLF12, PRKCA, CASQ2, SCN5A

Gene set: Heart Function Tests
A heart function measurement is a measurement of some heart function or process typically used to establish normal heart function or in process of diagnosis (Experimental Factor Ontology, EFO_0004311)
